Behcet Syndrome
Homo sapiens, Comparative Toxicogenomics Database

Identifier: MESH:D001528

Marker or mechanism genes (16):
- AHR (aryl hydrocarbon receptor): PMID 25045206
- APOA1 (apolipoprotein A1): PMID 12074830
- APOB (apolipoprotein B): PMID 12074830
- CAT (catalase): PMID 12074830
- CCR1 (C-C motif chemokine receptor 1): PMID 23291587
- CXCL8 (C-X-C motif chemokine ligand 8): PMID 8712863
- ERAP1 (endoplasmic reticulum aminopeptidase 1): PMID 23291587
- HLA-B (major histocompatibility complex, class I, B): PMID 20622878, 23396137
- ICAM1 (intercellular adhesion molecule 1): PMID 12074830, 8712863
- IL10 (interleukin 10): PMID 20622878, 20622879
- ITGAL (integrin subunit alpha L): PMID 8712863
- ITGB2 (integrin subunit beta 2): PMID 8712863
- KLRC4 (killer cell lectin like receptor C4): PMID 23291587
- PSORS1C1 (psoriasis susceptibility 1 candidate 1): PMID 23396137
- SERPINE1 (serpin family E member 1): PMID 12074830
- STAT4 (signal transducer and activator of transcription 4): PMID 23291587
